other organism
Homo sapiens, Harmonizome dataset COMPARTMENTS Text-mining Protein Localization Evidence Scores

A secondary organism with which the first organism is interacting. (Gene Ontology, GO_0044215)

Set type: cellular component
Association: protein-cellular component associations from automated text-mining of biomedical literature
Measurement: association by text-mining

Genes (232):
NSF, PRF1, STX4, ERVW-1, STX1A, VAPA, SNAP23, NAPA, PLA2G1B, SYT1, STX3, STXBP1, STX6, CD4, YKT6, VAMP2, VAMP3, ADSL, STX5, VAMP5, VAMP1, CCR5, CHM, STXBP3, C9,
HAS1, RTP1, STX2, STX16, GDI2, NRXN1, GNLY, ADGRL2, GYPC, RAB3A, ABCB6, PLA2G2A, RTCA, STX1B, LIPJ, USO1, VTI1B, RAB1A, SYT3, UFC1, EXOC7, ST8SIA2, GABARAPL2, NECTIN2, RAB1B,
SNAP29, LBP, VAMP8, TRAPPC9, TRAPPC6A, GOSR1, LTA4H, DXO, UBA5, GZMB, SEC13, C7, BET1, CDSN, ANTXR2, DNAH3, TNFRSF14, CD46, SEC24B, GOSR2, CAMP, TMF1, CPVL, UNC13B, C1orf167,
STXBP4, MICAL2, RAB3D, BPI, RAB25, STX10, NECTIN1, CPLX1, MREG, DOC2B, VAMP4, DEFA1B, CTSA, GZMA, DEFA1, ADGRL3, AASS, VCPIP1, NDUFAB1, DNAH8, IFI35, ARL8B, MUC3A, STX8, MSRA,
COG6, AFG2A, APLF, USE1, UFM1, IDI1, ARHGDIA, MMP17, INS, FASLG, PTPN21, GJC3, TRAPPC2, SPTLC1, ABI1, ST6GAL2, NLE1, IL2, PLLP, KIF1C, PIGY, FAM20C, OTP, VPS53, ANXA2,
RAB2A, PLEK, ARSL, SSX2IP, RAB5A, INA, NAPG, VPS52, C2, S100A10, VPS8, CD7, BDH2, YME1L1, FURIN, EEA1, CFHR1, SPTLC2, EPHA5, COCH, LTF, EFNB2, ITGAM, ARSD, CAVIN2,
SLC51A, STX11, PLA2G10, PTBP2, SNX4, FNDC3A, MBOAT2, VPS45, SNX6, GDI1, SPA17, HSH2D, CD55, STAM2, ERAS, CLCN6, PITPNA, VPS54, DENND2B, ETV3, RAP2B, TXN, CARD9, DHCR7, NDUFA5,
SAR1A, ARF3, ALB, NID2, MMP16, SH3GL1, SDHAF2, NKX6-2, INF2, CD59, ANP32A, STX18, PEMT, RPS7, STX17, CYB5A, CYP4V2, AKR1A1, AASDHPPT, SCAI, HCFC1, THOP1, CAMKK2, LDHAL6A, SERPINB8,
SLC16A4, TMBIM6, SUMF2, GYPA, FDXR, HAND1, SLC16A3, EPHX2, FDFT1, WARS1, SDHC, EPHX1, SDHD, TBX1, PHB2, MEFV, LDHB, CFH, SELENOS, BST2, CD209, SRI, PTBP1, LDHA, MUC2,
SEBOX, SPG7, PC, IFNB1, MARS1, EDNRA, PRDX5
